GO term: cytoplasmic side of plasma membrane
Species: Candida parapsilosis CDC317
Database: Gene Ontology annotations
Description: The leaflet of the plasma membrane that faces the cytoplasm, including any protein embedded in, attached to, or peripherally associated with it.
Identifier: GO:0009898
Synonyms: internal leaflet of plasma membrane; internal side of plasma membrane
Parent terms: is a cytoplasmic side of membrane; part of plasma membrane
Child terms with annotated genes: extrinsic component of cytoplasmic side of plasma membrane (1)
Aspect: cellular component
Evidence codes: IEA electronic annotation

Genes annotated directly (3):
- CDC42 (Rho family GTPase): located in, IEA
- RGD1 (Rgd1p): located in, IEA
- HOF1 (formin-binding protein): located in, IEA

Further genes annotated to more specific terms (1):
- GPA2 (guanine nucleotide-binding protein subunit alpha)
